SNCA
Homo sapiens, Harmonizome dataset Pathway Commons Protein-Protein Interactions

synuclein, alpha (non A4 component of amyloid precursor). Alpha-synuclein is a member of the synuclein family, which also includes beta- and gamma-synuclein. Synucleins are abundantly expressed in the brain and alpha- and beta-synuclein inhibit phospholipase D2 selectively. SNCA may serve to integrate presynaptic signaling and membrane trafficking. Defects in SNCA have been implicated in the pathogenesis of Parkinson disease. SNCA peptides are a major component of amyloid plaques in the brains of patients with Alzheimer's disease. Four alternatively spliced transcripts encoding two different isoforms have been identified for this gene. [provided by RefSeq, Mar 2009] (NCBI Entrez Gene Database, 6622)

Link: http://www.ncbi.nlm.nih.gov/gene/6622
Set type: interacting protein
Association: protein-protein associations from low-throughput or high-throughput protein-protein interaction data
Measurement: association by data aggregation

Genes (243):
MYO18A, PSMB7, RABAC1, HSPB8, HSPA2, SLC6A4, SEPTIN4, PRKCD, MRPL22, EIF4A3, KIAA1191, SNCAIP, CAV1, NEDD4, PDE4DIP, HSPB6, KLC1, FKBP4, RPS15, CRYAB, PRMT1, TOR1A, CSNK1A1, NT5C, SEPTIN2,
ARRB1, CLU, AP2M1, ATG5, PIN1, DNAJB1, VIM, HSPA1B, MAPK8, GAPDH, MAP1LC3B, LRRK2, BOLA2, TRAF6, ACOT11, MAPK7, LYN, MAP1LC3A, SYK, DYNC1H1, CSNK1G2, DYRK1A, SIAH2, PSMA6, GADD45GIP1,
COL25A1, MAPK14, SRI, YWHAE, CSNK1A1L, CSNK1E, HIKESHI, SULT1A2, EIF3G, CSK, PTK2B, HSP90AA1, ADAP2, FYN, HERPUD1, MAPK1, APOE, BLK, PSMA7, USP47, TUBA4A, BCL2L1, PSMA2, DMAC2L, ACTA1,
VDAC1, UBE2L6, DIAPH1, YWHAQ, PAK3, PSAP, NDUFB6, MAPK3, AP1B1, H1-0, UBC, RPS7, TUBB, A1BG, NRDC, PLK2, ENC1, SNCG, SLC6A3, AKT1, TUBA1B, EEF1B2, UCHL1, PSMA1, MAPK12,
HSPB2, YWHAG, MRPL23, PPP1CA, GBA1, PINK1, SRC, H3C15, RAB8A, HSPA4, NDUFV2, GNB1, VDAC2, PAXX, CDK4, GFER, CLTC, CDC42EP2, SQSTM1, BAD, CSNK1G3, KLK6, PLK1, GNB2, TUBB1,
MDP1, PLD1, SDF4, CAMK2A, HSPB1, ENSA, NDUFB8, MEF2D, UQCRC2, ELK1, NEDD4L, UFM1, GRK2, MTRES1, PRDX1, HPRT1, OXR1, PARP4, UBB, GRK1, MAP1B, BTF3L4, PFDN2, RNF10, STUB1,
MAPK9, CHMP5, RABGGTB, UBE2L3, MAPK15, PSMB3, TPPP, EEF1A1, RAB5A, CDC42SE1, FGR, ACTR1A, APP, TSLIG1, GRK6, WDFY3, TGM1, ACTB, PSMC3, SLC6A2, ARPP19, HCK, CSNK2A2, CBX4, GRK5,
SPTBN1, LCK, RAB3A, GABARAPL1, CTNND1, MAPT, USP9X, GRK3, YWHAH, BDH2, YES1, MIEN1, DOCK7, HSPA8, PSMB10, CSNK2B, TOR2A, RALGDS, LAMP2, PSMA4, PLCB2, BAG5, CDC42EP3, PSMB1, HSD17B4,
ANXA6, FRK, SNCB, CALM1, HSPA9, MAPK8IP1, HSPA6, YWHAB, PLK3, PRKCE, CSNK1D, DYNLL1, TH, MTIF3, EIF5B, TUBA1A, ARHGAP15, CYCS, PELP1, PSMA5, DMTN, CSNK2A1, KIFBP, PPP2R5D, GSK3B,
PRKN, NDUFB4, SUMO2, IARS1, SAP30BP, BAX, PSMA8, SYN1, PARK7, PLD2, SUGT1, HTT, MAPK10, HSPA1L, PSMA3, SIAH1, HSPA5, APLP1
